Organism: Homo sapiens
Source: Probes & Drugs

Targets (8):
- ADRA1A (adrenoceptor alpha 1A): biochemical pActivity 6.38
- CHRM2 (cholinergic receptor muscarinic 2): biochemical pActivity 5.64
- DRD1 (dopamine receptor D1): biochemical pActivity 5.54
- DRD2 (dopamine receptor D2): antagonist; biochemical pActivity 9.85
- DRD3 (dopamine receptor D3): antagonist
- HRH1 (histamine receptor H1): biochemical pActivity 5.52
- HTR2A (5-hydroxytryptamine receptor 2A): antagonist; biochemical pActivity 9.09; drug target
- SIGMAR1 (sigma receptor chaperone 1): biochemical pActivity 6.54

Compound: BLONANSERIN
